Organism: Homo sapiens
Source: ChEA3 tissue library, lung
Content: genes co-expressed with the factor in samples of this tissue

Co-expressed genes (300):
CDC42SE2, PRKCH, IKZF1, ARHGAP25, ARHGEF3, PTPRC, DENND1C, RASAL3, CD96, SKAP1, LCK, INPP5D, RASSF5, CYFIP2, RAC2, GNG2, JAK3, ARAP2, PYHIN1, PSTPIP1, EOMES, PRKCQ, APBB1IP, SH2D1A, MAP4K1,
CD3E, AOAH, SASH3, RASGRP1, RHOH, DEF6, TOMM20P2, LCP1, FYN, TRAF3IP3, IL16, HERPUD2, GIMAP4, PVRIG, ITGA4, SELPLG, RORA, GIMAP7, PTPN22, PIM1, ITGAL, LY9, ZAP70, PTPN7, CD2,
SP140, CLEC2D, ACAP1, SLA, GAB3, ELF1, ADGRG5, P2RY10, SH2D2A, SAMD3, FGD3, RCSD1, CORO1A, PRDM1, IL2RB, SNX20, STK4, TBC1D10C, WIPF1, ARHGAP30, STK17B, STAT4, PTGDR, CBLB, RP11-75L1.2,
CTSW, ARHGAP9, TRBC1, SEPTIN1, PARP8, IPCEF1, BCL11B, SLAMF7, IL21R, GPR174, IL10RA, THEMIS, ABI3, NKG7, CD247, TRAC, PTGER4, TRBC2, KMT2E, PIK3IP1, DENND2D, ZNF831, APOBEC3G, TAP1, PIK3CG,
SCML4, CD5, TRAT1, ARHGAP45, TBX21, CD37, IKZF3, PTPRCAP, FCMR, ARHGDIB, PRF1, CD48, TNFRSF1B, ARHGAP15, ITGB2, IL2RG, ANKRD44, BTN3A1, KLRK1, CXCR3, PRKACB, AC013264.1, CCSER2, TAPBP, ITM2A,
IL27RA, FASLG, GZMH, EVI2A, CD84, MBP, RASSF1, UBASH3A, PTPN4, AL078584.1, GVINP1, MYO1G, CD244, KLHL28, LSP1, PPP3CC, CCR5, CEP85L, PPP2R5C, CD8A, CST7, ITK, FYB1, TIGIT, NCR3,
ITGB7, LIME1, LAG3, GPR171, HCLS1, ELMO1, TRGC2, ARID5A, CRLF3, JAKMIP1, CXCR6, CCL4, FNBP1, CYTH4, NLRC3, CYTIP, MATK, CD69, SIDT1, SIT1, FCRL3, DUSP2, BTG1, IFITM1, CELF2,
MGAT4A, CD27, CXCR4, GZMM, CD8B, EMB, CCDC69, TNFSF14, NELL2, CAMK4, NLRC5, APOBEC3H, GPR18, HCST, RESF1, LCP2, TERF2IP, LIMD2, GIMAP1, P2RY8, ABCD2, RP11-23J18.1, SPATA13, HLA-C, GBP5,
ICAM3, ADGRE5, LEPROTL1, CALHM2, SARAF, PDCD1, KLRC4, SNAI3, STK10, RAB27A, CD6, CD53, GZMB, KLRG1, LAX1, CCL5, ZNF800, RP4-742C19.12, FAM53B, CRTAM, PPM1M, ARHGEF6, KLRC4-KLRK1, TMC8, APOBEC3C,
RP11-705C15.2, CD3G, STK17A, PLEKHF1, TMEM229B, TAGAP, FTH1P22, TOX, PNRC1, SYTL3, EVI2B, TRGV10, GIMAP1-GIMAP5, RASA2, RGS14, ARL4C, FCRL6, RBL2, GZMA, TRGV7, WNT1, PLCL2, IRF2, HLA-B, IRF1,
KCNA3, NHERF1, MOB3A, CIDEB, CDC14A, GPR68, CD200R1, GZMK, ZFP36L2, PIK3CD, GFI1, ZC3HAV1, CORO7, PTGER2, STAT5A, RNF166, PREX1, PPP1R16B, ATF7IP, ARRDC5, MAPRE2, IGHV1OR15-1, RP11-294C11.4, TSC22D3, TANK,
PIK3R1, GBP2, TNFSF8, FGFR1OP2, FAM78A, FLI1, RP11-693N9.2, ZNF683, TENT5C, DOCK2, PTK2B, LAT, CYLD, CLEC2B, RAB8B, CD3D, GIMAP5, CTC-432M15.3, CD28, HLA-A, RUNX3, PIK3R5, CARINH, TRGC1, IL32

Transcription factor: NFATC2 (nuclear factor of activated T cells 2)
